retinitis pigmentosa 100
Mus musculus, Alliance of Genome Resources disease annotations

A retinitis pigmentosa characterized by the onset of night blindness in childhood or young adulthood, followed by progressive visual field constriction and that has material basis in compound heterozygous mutation in the TBC1D32 gene on chromosome 6q22.

Identifier: DOID:0061298
Synonyms: RP100; TBC1D32-RELATED DISORDER
Parent terms: is a autosomal recessive disease; is a retinitis pigmentosa
Evidence codes: IEA electronic annotation

Associated genes (1):
- Tbc1d32 (TBC1 domain family, member 32): implicated via orthology, IEA based on TBC1D32 (Hsa)
